hypopigmented skin patch
Homo sapiens, DisGeNET, all sources

UMLS: C1836735
Class: Finding

Score 0.1 to 0.3 (123):
- AKT1 (AKT serine/threonine kinase 1)
- AIRE (autoimmune regulator)
- FAS (Fas cell surface death receptor)
- ARVCF (ARVCF delta catenin family member)
- BLM (BLM RecQ like helicase)
- BRCA1 (BRCA1 DNA repair associated)
- BRCA2 (BRCA2 DNA repair associated)
- BTK (Bruton tyrosine kinase)
- CAV1 (caveolin 1)
- CD28 (CD28 molecule)
- CTSC (cathepsin C)
- CHN1 (chimerin 1)
- CCR6 (C-C motif chemokine receptor 6)
- COL7A1 (collagen type VII alpha 1 chain)
- COMT (catechol-O-methyltransferase)
- COX7B (cytochrome c oxidase subunit 7B)
- CCN2 (cellular communication network factor 2)
- CTLA4 (cytotoxic T-lymphocyte associated protein 4)
- DDB2 (damage specific DNA binding protein 2)
- DKC1 (dyskerin pseudouridine synthase 1)
- EDN3 (endothelin 3)
- EDNRB (endothelin receptor type B)
- ERCC2 (ERCC excision repair 2, TFIIH core complex helicase subunit)
- ERCC3 (ERCC excision repair 3, TFIIH core complex helicase subunit)
- ERCC4 (ERCC excision repair 4, endonuclease catalytic subunit)
- ERCC5 (ERCC excision repair 5, endonuclease)
- ERF (ETS2 repressor factor)
- FANCA (FA complementation group A)
- FANCC (FA complementation group C)
- FANCD2 (FA complementation group D2)
- FANCE (FA complementation group E)
- FANCB (FA complementation group B)
- FANCF (FA complementation group F)
- FANCG (FA complementation group G)
- FGFR3 (fibroblast growth factor receptor 3)
- FGFR2 (fibroblast growth factor receptor 2)
- MTOR (mechanistic target of rapamycin kinase)
- GP1BB (glycoprotein Ib platelet subunit beta)
- HCCS (holocytochrome c synthase)
- HLA-DRB1 (major histocompatibility complex, class II, DR beta 1)
- IL7 (interleukin 7)
- IRF5 (interferon regulatory factor 5)
- KIT (KIT proto-oncogene, receptor tyrosine kinase)
- KRT5 (keratin 5)
- KRT14 (keratin 14)
- MC1R (melanocortin 1 receptor)
- KITLG (KIT ligand)
- MITF (melanocyte inducing transcription factor)
- MT-CO1 (mitochondrially encoded cytochrome c oxidase I)
- MT-CO2 (mitochondrially encoded cytochrome c oxidase II)
- MT-CO3 (mitochondrially encoded cytochrome c oxidase III)
- MT-ND1 (mitochondrially encoded NADH dehydrogenase 1)
- MT-ND4 (mitochondrially encoded NADH dehydrogenase 4)
- MT-ND5 (mitochondrially encoded NADH dehydrogenase 5)
- MT-ND6 (mitochondrially encoded NADH dehydrogenase 6)
- MT-TF (mitochondrially encoded tRNA phenylalanine)
- MT-TH (mitochondrially encoded tRNA histidine)
- MT-TL1 (mitochondrially encoded tRNA leucine 1 (UUA/G))
- MT-TQ (mitochondrially encoded tRNA glutamine)
- MT-TS1 (mitochondrially encoded tRNA serine 1 (UCN))
- MT-TS2 (mitochondrially encoded tRNA serine 2 (AGU/C))
- MT-TW (mitochondrially encoded tRNA tryptophan)
- NRAS (NRAS proto-oncogene, GTPase)
- PARN (poly(A)-specific ribonuclease)
- PAX3 (paired box 3)
- PCNT (pericentrin)
- PIK3CA (phosphatidylinositol-4,5-bisphosphate 3-kinase catalytic subunit alpha)
- POLR2F (RNA polymerase II, I and III subunit F)
- PPOX (protoporphyrinogen oxidase)
- PTEN (phosphatase and tensin homolog)
- RAD51 (RAD51 recombinase)
- RAD51C (RAD51 paralog C)
- RREB1 (ras responsive element binding protein 1)
- SDHB (succinate dehydrogenase complex iron sulfur subunit B)
- SDHC (succinate dehydrogenase complex subunit C)
- SDHD (succinate dehydrogenase complex subunit D)
- SNAI2 (snail family transcriptional repressor 2)
- SMO (smoothened, frizzled class receptor)
- SOX10 (SRY-box transcription factor 10)
- TBX1 (T-box transcription factor 1)
- TCF4 (transcription factor 4)
- TERC (telomerase RNA component)
- TERT (telomerase reverse transcriptase)
- TNFRSF1B (TNF receptor superfamily member 1B)
- TSC1 (TSC complex subunit 1)
- TSC2 (TSC complex subunit 2)
- HIRA (histone cell cycle regulator)
- UFD1 (ubiquitin recognition factor in ER associated degradation 1)
- XPA (XPA, DNA damage recognition and repair factor)
- XPC (XPC complex subunit, DNA damage recognition and repair factor)
- XRCC2 (X-ray repair cross complementing 2)
- IKBKG (inhibitor of nuclear factor kappa B kinase regulatory subunit gamma)
- SEC24C (SEC24 homolog C, COPII component)
- MAFB (MAF bZIP transcription factor B)
- MAD2L2 (mitotic arrest deficient 2 like 2)
- SEC23B (SEC23 homolog B, COPII component)
- CIB1 (calcium and integrin binding 1)
- TMC6 (transmembrane channel like 6)
- PTPN22 (protein tyrosine phosphatase non-receptor type 22)
- TINF2 (TERF1 interacting nuclear factor 2)
- UBE2T (ubiquitin conjugating enzyme E2 T)
- RTEL1 (regulator of telomere elongation helicase 1)
- NDUFB11 (NADH:ubiquinone oxidoreductase subunit B11)
- FANCL (FA complementation group L)
- WRAP53 (WD repeat containing antisense to TP53)
- RFWD3 (ring finger and WD repeat domain 3)
- FANCI (FA complementation group I)
- NOP10 (NOP10 ribonucleoprotein)
- NHP2 (NHP2 ribonucleoprotein)
- FANCM (FA complementation group M)
- USB1 (U6 snRNA biogenesis phosphodiesterase 1)
- PALB2 (partner and localizer of BRCA2)
- KIAA0319L (KIAA0319 like)
- CTC1 (CST telomere replication complex component 1)
- BRIP1 (BRCA1 interacting DNA helicase 1)
- ANTXR1 (ANTXR cell adhesion molecule 1)
- SLX4 (SLX4 structure-specific endonuclease subunit)
- COL25A1 (collagen type XXV alpha 1 chain)
- TWIST2 (twist family bHLH transcription factor 2)
- TMC8 (transmembrane channel like 8)
- JMJD1C (jumonji domain containing 1C)
- SLC6A19 (solute carrier family 6 member 19)
- KLLN (killin, p53 regulated DNA replication inhibitor)
